Transcription factor: emc (extra macrochaetae)
Species: Drosophila melanogaster
Database: TFLink, small- and large-scale evidence

Targets (50):
tzn, CG8132, Sema1a, CG13016, Rme-8-RA, sgll, Chchd2, CG31789, sds22, CG12299, CG7130, isoQC, Fbxl4, CG13390, sp3, mRpS23, RpS28b, RpL34b, CG14762-RA, bgcn, RpLP0, CG8079, eEF1gamma, CG13018, mRpL41,
CG3009, CenG1A, Hrd3, eIF2Bbeta, Brf, CG10413, PTPMT1, CG14762, Vha16-5, Fkbp14, Ugalt, RpS5a, HmgZ, ph-p, CG13390-RA, Rme-8, l(1)G0320, CG2993, Dus2, CG17294, Pi3K21B, GstE13, CG3698, Elp5, CG1275
